# complement component 5 deficiency

Organism: Xenopus tropicalis
Source: Alliance of Genome Resources disease annotations
Evidence codes: IEA electronic annotation

A complement deficiency that is characterized by susceptibility to recurrent bacterial infections especially to infections of enveloped organisms, and has material basis in mutation in the complement component 5 (C5) gene on chromosome 9q33.2 that encodes the fifth component of complenent, a part of the innate immune system.

Associated genes (1):
- c5 (complement C5): implicated via orthology, IEA based on C5 (Hsa)

Identifier: DOID:8158
Synonyms: C5D; C5 deficiency; dysfunction of the fifth component of complement (C5); Leiner disease
Parent terms: is a complement deficiency
